osteoblast development
Rattus norvegicus, Gene Ontology annotations

The process whose specific outcome is the progression of an osteoblast over time, from its formation to the mature structure. Osteoblast development does not include the steps involved in committing a cranial neural crest cell or an osteoprogenitor cell to an osteoblast fate. An osteoblast is a cell that gives rise to bone.

Identifier: GO:0002076
Parent terms: is a cell development; part of osteoblast differentiation
Aspect: biological process
Evidence codes: IBA biological aspect of ancestor; IEA electronic annotation; IEP expression pattern; ISO sequence orthology; ISS sequence or structural similarity; TAS traceable author statement

Genes annotated directly (8):
- Ache (acetylcholinesterase): involved in, ISO
- Clec5a (C-type lectin domain containing 5A): involved in, ISO
- Esr1 (estrogen receptor 1): involved in, IEP PMID:9528993
- Limd1 (LIM domain containing 1): involved in, ISS; IEA; ISO
- Lrp5 (LDL receptor related protein 5): acts upstream of or within, ISO | involved in, ISO
- Msx2 (msh homeobox 2): acts upstream of or within, ISO | involved in, IEP PMID:11336915
- Pthlh (parathyroid hormone-like hormone): acts upstream of or within, ISO | involved in, TAS PMID:12706025; IBA
- Tnn (tenascin N): involved in, ISO

Genes annotated directly: acts upstream of or within, ISO (12):
Gli2, Hdac4, Hdac5, Hey1, Hoxa2, Jund, Men1, Pth1r, Runx2, Satb2, Shh, Smad3
